Organism: Homo sapiens
Source: miEAA, NPInter mature

microRNAs (2):
hsa-miR-10b-3p, hsa-miR-877-3p

microRNA set: STK33
